organism electrophilic stress hypersensitive WBPhenotype:0001634
Caenorhabditis elegans, WormEnrichr library Phenotypes WormBase 2018

Set type: genes associated with a phenotype

Genes (16):
cnc-9, F56A4.3, gst-1, gst-10, gst-13, gst-14, gst-15, gst-18, gst-24, gst-3, gst-38, gst-41, gst-5, gst-6, gst-7, gst-8
